PD229189
Homo sapiens, Probes & Drugs

Targets (8):
- HSP90AA1 (heat shock protein 90 alpha family class A member 1): biochemical pActivity 4.89
- KMT2A (lysine methyltransferase 2A): biochemical pActivity 4.55
- MEN1 (menin 1): biochemical pActivity 4.55
- NPC1 (NPC intracellular cholesterol transporter 1): biochemical pActivity 5.45
- PF3D7_1443900: biochemical pActivity 4.77
- RAB9A (RAB9A, member RAS oncogene family): biochemical pActivity 5.45
- RORC (RAR related orphan receptor C): biochemical pActivity 5.45
- SKA: biochemical pActivity 6.8
